# positive regulation of p38MAPK cascade

Organism: Drosophila melanogaster
Source: Gene Ontology annotations
Aspect: biological process
Evidence codes: IBA biological aspect of ancestor; IGI genetic interaction

Any process that activates or increases the frequency, rate or extent of p38MAPK cascade.

Genes annotated directly (2):
- Dhx15 (DEAH-box helicase 15): involved in, IGI with p38a PMID:24782566
- Gadd45 (Growth arrest and DNA damage-inducible 45): involved in, IBA

Identifier: GO:1900745
Synonyms: activation of p38 cascade; activation of p38 MAPK cascade; positive regulation of p38 cascade; positive regulation of p38 MAPK cascade; up regulation of p38 cascade; up regulation of p38 MAPK cascade
Parent terms: is a positive regulation of MAPK cascade; is a regulation of p38MAPK cascade
Regulates: positively regulates p38MAPK cascade
